Set: PMC4686761-ncomms10068-s4.xlsx-TableS3B-KO Up specific-Supplementary Data 3B - Expression Of Up-Regulated Genes 1 5 Fold Change Specifically In NSC PTEN- - Lenti Luc Vs NSC PTEN Lenti Luc
Species: Homo sapiens
Database: Enrichr library Rummagene signatures
Study: PMC4686761
Set type: gene sets mined from supplementary tables of open-access papers
Resource: https://rummagene.com/

Labelled up (196):
PPP1R1A, BMPR1B, SEMA6D, CNTFR, AKAP6, TAFA5, FAT3, CADPS, RASAL2, SP8, CERCAM, NRARP, PDLIM3, PAX3, CNTN2, SOX1, FZD4, KCNH8, UBE2QL1, POU3F2, CRABP1, MEGF10, GPR153, PDE1B, FIGNL2,
ZNF536, ROBO1, FGFR2, SORL1, NEO1, PRDM16, DLL1, IRX1, USP44, ZNF710, CP, SFRP1, DLL3, STMN2, SCRT1, SH2D5, PGM1, TSPAN18, AK4, LFNG, PKDCC, EBF3, GLI3, PRDM8, LGALS1,
SFRP2, PLEKHG1, LGR4, FAT4, ATP8A1, HES5, TMEM132A, HOXA2, TCF12, FAM222A, DIXDC1, SALL4, ZFHX3, MEIS1, ONECUT2, PCDH8, CNTNAP2, CA8, PAX6, KCNJ18, DOCK10, KLF9, AK4P3, LHX5, INSM1,
MAPK12, PRMT8, KCTD12, SMPD3, FBN2, ICMT, NET1, AUTS2, FZD7, ZFHX4, PRDM12, LMX1B, MTUS1, ZNF609, ECEL1, KCNC1, DBX1, ERRFI1, FRY, BMF, STOX2, CDKN1C, FGFR3, KCNJ12, DCX,
SOCS2, MCF2L, ROBO2, EMID1, MAPK11, PLP1, LMO3, NCAM1, DTX4, CREB3L2, TLE1, ST6GAL2, SORCS1, FOXB1, IKZF1, HS3ST3B1, FAM107A, ABCA1, SETBP1, ANKRD6, HS3ST3A1, GBX2, PCDH17, NALF1, LGR5,
TOX, DACH1, FZD10, SPOCK1, LIPG, ABCC4, LGI4, BBX, SORCS2, NDNF, ASCL1, DAB1, ADD2, CUX2, ALPL, FUT8, SRRM4, GLI2, GFRA1, OTP, SST, NRIP3, SYT2, SOX3, CRABP2,
PLCH1, PCDHB5, S1PR1, PCDH19, WNT7A, TRIM67, TCF7L1, NMU, ZNF483, MKRN3, DPYSL3, KLHDC8A, CTNND2, ENC1, ID4, RHBDL3, AFF1, B3GAT1, HES6, MEIS2, ZNF703, CSPG5, ZBTB16, RIMS4, MAP7,
SCUBE2, DCC, LMCD1, SALL3, NAV1, CA2, GPC1, EPHB1, IRX5, SCRT2, LAMA1, MTTP, FRZB, FRAS1, PHYHIPL, TNC, TNRC6C, GREM2, SEMA6B, CLU, ROBO3
